Organism: Aspergillus nidulans FGSC A4
Source: Gene Ontology annotations
Aspect: biological process
Evidence codes: IDA direct assay; IEA electronic annotation

Genes annotated directly (1):
- ANIA_06866: involved in, IDA PMID:10428795; IEA

Further genes annotated to more specific terms (6):
- ANIA_01673 (3-deoxy-7-phosphoheptulonate synthase class II)
- ANIA_05731
- ANIA_08886 (repressor protein)
- aromA
- qutB
- qutR

GO term: chorismate metabolic process
The chemical reactions and pathways involving chorismate, the anion of (3R-trans)-3-((1-carboxyethenyl)oxy)-4-hydroxy-1,5-cyclohexadiene-1-carboxylic acid.
Identifier: GO:0046417
Synonyms: chorismate metabolism
Parent terms: is a dicarboxylic acid metabolic process
Child terms with annotated genes: chorismate biosynthetic process (6)
